Organism: Homo sapiens
Source: CellMarker 2.0
Tissue: Peripheral blood
Condition: normal

Marker genes (9):
- CD14 (CD14 molecule): experiment (PMID 25799053)
- CD33 (CD33 molecule): experiment (PMID 25799053)
- CEACAM8 (CEA cell adhesion molecule 8): reported as CD66b; experiment (PMID 25799053)
- FCGR3A (Fc gamma receptor IIIa): reported as CD16; experiment (PMID 25799053)
- FUT4 (fucosyltransferase 4): reported as CD15; experiment (PMID 25799053)
- HLA-DR: experiment (PMID 25799053)
- IL3RA (interleukin 3 receptor subunit alpha): reported as CD123; experiment (PMID 25799053)
- ITGAM (integrin subunit alpha M): experiment (PMID 25799053)
- ITGAX (integrin subunit alpha X): experiment (PMID 25799053)

Cell type: Suppressive monocyte, Peripheral blood
Cell Ontology: CL:0000576
Papers: A method for identification and analysis of non-overlapping myeloid immunophenotypes in humans. PloS one 2015 (PMID 25799053)
